Organism: Homo sapiens
Source: Enrichr library Rummagene kinases
Set type: gene sets mined from supplementary tables of open-access papers
Resource: https://rummagene.com/

Genes (1174):
CYRIA INPP5A TSPAN18 TMTC1 CASP12 HBD CFB UQCC2 MS4A15 PC SIRPG WDR17 CAMK2N1 ARRDC2 CCL23 MMRN2 BARX2 ASPA MMP19 CTTNBP2 HACD4 JAM3 VIPR1 NLRC4 PRDM5
DGKE CACNA2D2 LIN7A S1PR1 FRMD5 SDC1 SRPX HFM1 ATF3 CC2D2B ZFPM2 TNNC1 FAT4 ANXA6 MEIS1 MGP TSHZ3 C1QTNF7 CHPT1 SLC26A2 CNTLN PLAU CTNNAL1 PAPSS2 LGR4
PLPP3 SULT1C3 PAMR1 HMGCLL1 GYPE GMPR ARHGAP44 ZNF91 PODNL1 ZNF471 AQP1 PTGES SGCB SULT1A4 ENPP2 ITLN1 ADH1B MYRF SGPP2 SYNM CCN2 UNC13B MEOX2 SLC2A1 LHFPL6
SULT1A1 SCGB3A2 LDLR RAB8B ITPRID2 RNF144B MYCT1 CCL15 PODXL2 ANKRD1 APOL3 PAQR5 ESYT3 SERTM1 IL6ST ETS2 ADH1A RAB11FIP1 CASQ2 PRKG1 EFEMP2 NCALD KCNJ8 CHN1 RXRG
IL33R ANK2 ACP6 DIPK2A ADGRE5 CD83 ACTG2 STYK1 ADH1C PDK4 CRABP2 LTBP4 IL18RAP AOX1 PDE3B NPR3 PLXNB3 TACC1 TMEM47 DENND2C MELTF SLC5A3 ADAMTS1 OLFML1 PRG4
FCN1 GPM6B PLK3 BNC2 PRKD1 CAVIN2 PTPRB TSPAN2 SSBP2 CFL2 HMGB3 ATP8A1 NDST1 CYBRD1 CLEC1A HSD17B6 RYR2 SEMA3E CLEC3B NDUFS6 DENND2A EGLN3 SHANK3 LRRTM4 TTN
EIF4E3 HSDL2 ANKRD44 ITIH5 ZC3H12C ZDHHC9 ZEB1 SPTBN2 ADGRE2 AARD SPRYD7 KRTCAP3 CCDC3 ITGA5 CP STRA6 SBDS TMEM245 MYOCD PCDH15 PLEKHA1 GSTM1 CDCA7 AGTR1 DENND4A
WIF1 KCNN4 RETREG1 ZP3 FAM107A PCDH18 TMOD2 RNF43 UCK2 FSTL3 HDC PGAP1 FBXO32 ZNF423 LRRC2 GRK5 CHPF ATIC NDRG4 SYT11 DST FMO2 GLDN PROM2 SPINT2
PKDCC GPA33 BDNF MYH11 MME FAS PKHD1L1 STX2 POPDC1 FAT3 WNT2 CA4 MYLIP ADTRP CAV2 SLC1A1 HMCN1 OTULINL ARHGEF10 PDLIM1 LARGE2 BTNL9 GYPC PLAC8 LRP1
ANKRD22 ADGRE1 RGS18 ADAM8 RHOQ XPR1 SEMA3D PDE1C GIPC2 RGS5 ITGA8 FAXDC2 MYL9 TLE4 HOXA2 BTG2 SCNN1G PHLPP2 SCEL RGS9 RAPGEF5 HACD1 LMCD1 SLC14A1 SOCS2
LRP2 PLEKHH2 EDIL3 SLC1A4 FUT2BP TMOD3 PTGDR ANXA3 KANSL1L COLEC10 JCAD F11 ANGPTL7 ALG3 GSTM5 SOSTDC1 CD101 ST6GALNAC5 PLA1A TMEM140 DUOX1 LAYN EPHB2 CES1P1 TBX5
TMEM243 SORT1 ADRB2 CAVIN1 RECK QDPR NRXN3 MYO1B DHCR24 CYP39A1 NEO1 CXCL1 ARHGAP6 NCKAP5 DUSP1 SLC25A10 LRRN3 FER OTUD1 SRPK1 PRKCE SPP1 DKK3 MEIS2 PID1
NOS1 FRAS1 ACVRL1 ADAMTS9 TBX4 FRMD4B PAK1 LPL EMCN RHOJ TNR HEY2 HDGFL3 SEC22C KDELR3 TSPAN7 SULT1C4 NTN4 B3GALNT1 APOL2 ANGPTL1 PCDH17 FRY IL18R1 HEY1
FBLN5 TPK1 LSR LAMA3 MICAL2 SEMA3G CDH13 ZNF106 SH2D1B VWF SACK1A CALHM5 TRAF4 TAMALIN ANO9 SHROOM4 WWC2 AADAC MFSD2A PLPPR4 KLF10 CNKSR2 EEF1A2 DAPK2 CACNA2D3
SERPING1 SLC50A1 MIF PABPC1L CDC14A UST PROS1 KATNAL1 SMAD9 LY6K PLCL1 PPBP DNASE1L3 B3GNT6 SEC14L4 CAV1 IL7R TXNDC17 C8B SLC28A3 PCDH9 RBP2 FERMT1 HAS2 SEMA4B
CD34 CA2 ARHGAP18 EPAS1 FERMT2 ZNF729 ZNF99 SAMD5 LGALSL EPB41L2 NET1 ZNF366 ZEB2 MMP13 KL LRP2BP ABLIM3 ODAM DNAH14 TCP11L2 KLF6 RFTN2 LYPD3 F8 PMP22
EIF4EBP1 TIMP3 SLIT2 AQP4 SEMA5A ECM2 PRXL2C EDN1 ACAD8 KLF9 WNT7A GYPA JUND SATB1 NCAM2 KCNQ3 GRAMD2A TFAP2A TTLL7 CRYAB PDGFA GFRA2 PRF1 FHL5 CEMIP2
FAM162B IL6 TDRKH EDNRB LIMK1 ARHGEF6 NR5A2 PLCB4 KCNK3 NOSTRIN SNRK GAS6 TMPRSS4 GAB1 GYPB RNF152 SORD FAM184A PLCE1 SASH1 ABCC3 ZBTB16 BAALC EMP1 BMP6
SECISBP2L EBF1 TLCD1 TMEM184A CXCR2 ADPRH FBP1 CSRNP1 COL4A3 CPA3 ABCB1 MFAP3L HGF ETV1 PLEKHA6 KDR NRG1 SCAI DPT RAMP3 HOXA5 PTPRG VGLL3 NDNF DKK2
TSPAN13 PMM1 STX11 QKI SPRING1 LIMCH1 ADGRL4 MMRN1 BST1 BMX MRPS23 NR3C1 ADCY4 PDLIM3 FOXF1 PLA2G4C TAPT1 ABHD6 FBLN1 SEMA3B SELP AGER MATN3 FHL1 BCL9
SORBS1 GOLM1 FGFR2 IL3RA ACADL RERG RBMS3 LRCH2 ADGRL2 SLC40A1 LURAP1L SLC44A2 HNF4G SEMA6A PRPF3 KCNT2 SCG5 GRIA1 NEDD9 ABCA12 ALDH2 SERINC2 PPFIBP1 GPC5 CELF2
PLSCR4 MINDY2 CCND2 KIAA0040 PRKCQ GNG2 AFF3 MS4A2 HBB PDPN PRELP PDZD2 NFKBIA AHNAK SGCE RAB23 IL33 CRIM1 GRAP SGMS2 NEK7 PCDH12 RANBP3L PER1 AKAP12
MARCO PEAK1 EFNB2 HSPB6 TSKU NEGR1 GIMAP4 PTN NAV3 SULT1A2 INPP1 FGD5 LRRK2 LSAMP TMEM88 SLC9B1 MCAM PLLP ABCC9 ZFP36 NDRG2 NTRK2 CXCL3 P2RY14 PHACTR2
PCOLCE2 LGI3 APOLD1 RDX ART4 KHDC4 CSRP1 FOS SLC5A4 NECAB1 KCNAB1 PLCXD3 APOL1 SLC30A4 IRAK1BP1 IL20RA PEBP4 MCOLN3 FGF2 PRKG2 TSPAN12 LNX2 IQCN SPARCL1 ROBO2
CACNA2D1 DIAPH2 GPT2 WFS1 PRRG1 XDH SLC6A4 TIE1 CCDC69 TNFSF10 HECW2 TMEM204 PLEKHG1 MSI2 P2RY6 KIF13A RASGEF1A PTPN21 UBASH3B NBEAL1 MAOB GRAPL OGN DENND3 AFAP1L1
MYADM STOM CCRL2 JDP2 DOK6 PTGFR P3H2 MYH10 FGFR1 HBEGF GATA2 RNF122 ALOX5 LIFR HHIPL2 LMO7 MUSK AMOTL1 PTPRM LAMA2 SULT1A3 ABCA9 TLL1 ADGRG6 GRHL2
ARHGAP31 ATP2B4 ACACB HHIP PLA2G5 PARVA TNFRSF21 PDE7B APBB2 SCUBE1 BARX1 CDO1 PDLIM4 SESN1 HMGA1 BDH1 CCDC68 SSPN ADGRL3 ARHGAP40 TUBA1A SPRY2 TMC4 STX1A SLCO1A2
PIK3R1 MYOC WASF3 GLB1L2 LIMD1 PPP1R15A SYNPO2 FEZF1 GPR37 GPD1 FIG4 LIPN HEG1 PTGER4 MCEMP1 FREM1 ARMCX1 STXBP6 FLRT3 PPP4R4 ADIPOR2 ITM2A PLA2G1B DNAJB4 SIRPB1
REEP1 UACA SEC14L1 SELE SLC35F2 VEPH1 KRTCAP2 SBSPON PRR5L DDIT4L JAML FAR2 SLC39A8 SYDE2 CX3CR1 PIAS3 SH3D19 CES1 CIT LRRC32 RTKN2 KHDRBS2 ADRA1A FLI1 ABLIM1
CDKN2A HIF3A ADAM28 ARAP2 PDGFB TBC1D2 ARHGEF3 SLFN11 DACH1 EML1 MAMDC2 CRTAC1 SH3BP5 NPR1 B3GALT2 TJP2 ANGPT1 CCDC141 DOCK4 EFEMP1 SYNC RNF125 NEDD4L SLC5A9 PRKCH
GPM6A PABIR1 EVI5 TXN COL6A5 SYCP2L SPTBN1 FEZ1 MPDZ ZFYVE9 LDB2 TMEM100 MANEAL RADX AGPAT4 CHRDL1 CAB39L ST6GALNAC3 ERBB4 NPNT BMPER CPB2 ALDH18A1 DEPP1 RGS13
CPQ NRN1 LRRC36 ROBO4 RGS17 PLPP2 ICAM2 GIMAP6 JAM2 ZNF597 ERG MSRB3 BZW2 RALGPS2 MCC FAM13C AKAP7 RILPL2 DOCK11 AK4P3 SGIP1 TRAK2 STK39 TEK CFD
CA5B UTRN FAM3C CD93 NAALAD2 SLC15A2 ANO6 PTCH1 MMP28 NHSL1 PDE5A CLDN3 ACKR4 KLHDC1 GPD1L GCNT4 CGNL1 CNTN4 SNX25 B3GNT3 TRPV2 CDON PIEZO2 NTNG1 PRICKLE2
DDR2 LAMP3 RAPGEF4 ABHD11 EGFL6 SPART PTGIS RRAS SIX4 ITPRIP BCHE SLC7A5 TCF21 FABP4 GADD45B SMCO3 CLDN18 SFTPC SLIT3 IGFBP7 NUP210 PLXNA3 EGR2 MMP9 GOLGA7B
FOXQ1 GNAQ DMD ETV4 NAP1L3 CDH5 MB21D2 FFAR4 KLF4 GAD1 LRRN4 GUCY1A2 GALNT7 ESRP1 GGCT ABCG2 TMOD1 MAOA CYB5A KIF1C ADARB1 TNS1 ST8SIA6 ADRB1 NHS
CYP24A1 FAM180A HPS5 UPK3B SLCO2A1 PCDHB15 PGM2L1 PDIA4 KCNIP1 CLEC14A STARD8 PTPRD PTGFRN ENG REP15 FLT4 SFN CD244 ABCA3 SCN7A CDH3 ELMO1 CD36 GPX3 EGR1
KLRD1 ABCA8 SLC25A20 RASSF8 CDH19 LYVE1 PRICKLE1 PLEK2 PXDC1 CYYR1 PPARG MAGI3 AFF2 INAVA SOX5 TJP1 PGC RBMS2 TSC22D3 EPB41L5 SNCA HPGDS COBL BCL6B NID1
TCF4 GJA5 IGIP N4BP2L1 PCYOX1 MGAM GIMAP7 NEBL SLC19A3 PIP5K1B TTYH3 GALNT18 PEAR1 MAP3K8 RXFP1 SYNE1 CASS4 STARD9 MICU3 CCN1 PHLDB2 HTR3A NECTIN4 ZNF107 CDKL5
PDGFRA LBH DNM3 ARL13B DCC A2M CALCRL PPARGC1A CARD6 CD5L BMP2 NXPE3 SMAD6 IL1R1 GPR146 HS6ST2 DPYSL2 RGCC BMPR2 DISP1 OCIAD2 PYCR1 ABCB6 GHR FUT8
CYP4B1 CCBE1 FMO3 TBX3 ENO1 GSDMC AK4 STEAP3 GJC1 MB RHOV RELN OR5P3 LAMA4 PLA2G4F PALMD CLIC5 ITLN2 DCDC2 ACOXL GALE CNTN6 SPOCK2 ALKAL2 DIPK2B
EOGT HYAL1 NEK3 SLC25A25 CD52 TRHDE VWDE RAMP2 ARRB1 WWTR1 IGSF10 ZNF521 WNT2B APOL4 H1-0 PPP2R5A ADAMTSL3 FGF11 FGFR4 GNG11 CRY1 UBL3 KRT4 EYA4 RBP4
AKT3 GALNT13 GIMAP8 ARHGAP29 PDE8B METTL24 WFDC2 GABARAPL1 BAIAP2L1 LAD1 PHEX THSD1 SLC27A6 FLT1 TANC1 NRG3 TGFBR3 PECAM1 FGD4 ABCA6 GFUS STARD4 ELAPOR2 CEP85L LILRA5
RASSF2 LRRFIP1 RNF128 NXF3 MAP7D3 OR5P2 SALL4 S100A3 RGN JPH1 ABI3BP OVCH2 TMEM62 SFTPD ALDH1A1 AK1 THRB AGTPBP1 SVEP1 RUNX1T1 MDK ARHGAP28 SGCG PFKP PLEKHA7
FGF10 ADAMTS8 FCN2 GPC3 FLRT2 ATOH8 RNF182 CDH6 THBD FREM2 ADAM32 KLHL4 ID1 ZNF385B PDZRN3 ADHFE1 DLL4 ST14 GABARAPL3 STAC HIGD1B PGM5 SLC2A12 FIBIN NQO1
BMP5 ARHGEF26 AGBL1 CLCN4 PHACTR1 ID3 FZD4 PPP2CB PKIA PODXL SEPTIN10 NR4A1 DUOXA1 ENTREP1 PLN TGFBR2 GJB2 ADGRB3 ANO2 FUT2 USP44 ETS1 SLFN13 MYLK HSPB8
ARRDC4 CPED1 ANKRD29 SPN MAL LYPD1 SMPDL3B MFAP4 CBLC DES LONRF1 AGTR2 EFR3B STARD13 FYN GPI JPT2 ZNF208 CXCL2 FOSB RFLNB AP1G2 EMP2 SCN1A GKN2
AKAP5 JUN COL6A6 CTDSPL SOCS3 PREX2 ACSS3 SEMA6D SPDEF CNN1 IFT57 ROR1 LMOD1 CAT CYSTM1 EFNA4 C7 NEXN FGR SGCD FRMD3 FAM167A EPHX3 KAT2B

Gene list: PMC8100660-Table 1.xlsx-GEO Turquoise gene-PRKCZ PRKCZ
Study: PMC8100660
